TG(24:1(15Z)/18:3(6Z,9Z,12Z)/24:1(15Z))
Homo sapiens, Harmonizome dataset HMDB Metabolites of Enzymes

Link: http://www.hmdb.ca/metabolites/HMDB52173
Set type: metabolite
Association: protein-metabolite associations by manual literature curation
Measurement: association by literature curation

Genes (34):
- DGAT1 (diacylglycerol O-acyltransferase 1)
- CPT1B (carnitine palmitoyltransferase 1B)
- APOB (apolipoprotein B)
- APOC3 (apolipoprotein C3)
- CD36 (CD36 molecule (CD36 blood group))
- APOE (apolipoprotein E)
- LIPC (lipase C, hepatic type)
- MTTP (microsomal triglyceride transfer protein)
- DGAT2 (diacylglycerol O-acyltransferase 2)
- CPT2 (carnitine palmitoyltransferase 2)
- CEL (carboxyl ester lipase)
- CETP (cholesteryl ester transfer protein)
- PLB1 (phospholipase B1)
- LPL (lipoprotein lipase)
- MOGAT2 (monoacylglycerol O-acyltransferase 2)
- PNPLA4 (patatin like domain 4, phospholipase and triacylglycerol lipase)
- PNLIP (pancreatic lipase)
- MOGAT3 (monoacylglycerol O-acyltransferase 3)
- APOA4 (apolipoprotein A4)
- LIPG (lipase G, endothelial type)
- APOA5 (apolipoprotein A5)
- PNPLA3 (patatin like domain 3, 1-acylglycerol-3-phosphate O-acyltransferase)
- PNLIPRP1 (pancreatic lipase related protein 1)
- MGLL (monoglyceride lipase)
- P4HB (prolyl 4-hydroxylase subunit beta)
- APOA1 (apolipoprotein A1)
- LIPF (lipase F, gastric type)
- LIPA (lipase A, lysosomal acid type)
- CES1 (carboxylesterase 1)
- CPT1A (carnitine palmitoyltransferase 1A)
- PNLIPRP2 (pancreatic lipase related protein 2 (gene/pseudogene))
- SLC27A1 (solute carrier family 27 member 1)
- LIPE (lipase E, hormone sensitive type)
- MOGAT1 (monoacylglycerol O-acyltransferase 1)
